# RP11-143J24.1

Organism: Homo sapiens
Source: miEAA, NPInter mature

microRNAs (1):
- hsa-miR-106a-3p
